Organism: Canis lupus familiaris
Source: Gene Ontology annotations
Aspect: biological process
Evidence codes: IBA biological aspect of ancestor; IEA electronic annotation

Genes annotated directly (4):
- MANF (mesencephalic astrocyte derived neurotrophic factor): involved in, IEA
- MBTPS2 (membrane bound transcription factor peptidase, site 2): involved in, IBA; IEA
- NUPR1 (nuclear protein 1, transcriptional regulator): involved in, IEA
- SIGMAR1 (sigma non-opioid intracellular receptor 1): involved in, IBA

Further genes annotated to more specific terms (48):
HERPUD1 XBP1 SELENOS SGTA RNFT1 CAV1 LOC119865231 RNF183 USP14 BFAR USP25 WFS1 ERP29 NCK2 TMEM259 LRRK2 SYVN1 AKT3 ALOX5 TMX1 SVIP BAG6 PRKN AQP11 ATF6
PTPN1 USP13 RNFT2 TMEM33 CREB3 USP19 ERN1 IKBKG CLU HSPA5 BCAP31 SHISA5 EIF2AK3 DDIT3 AGR2 STUB1 FICD COPS5 LPCAT3 DDRGK1 ATAD3A HYOU1 NCK1

GO term: regulation of response to endoplasmic reticulum stress
Any process that modulates the frequency, rate or extent of response to endoplasmic reticulum stress.
Identifier: GO:1905897
Synonyms: regulation of cellular response to endoplasmic reticulum stress; regulation of ER stress response; regulation of response to ER stress
Parent terms: is a regulation of cellular response to stress
Regulates: regulates response to endoplasmic reticulum stress
Child terms with annotated genes: regulation of endoplasmic reticulum unfolded protein response (15); regulation of endoplasmic reticulum stress-induced intrinsic apoptotic signaling pathway (16); negative regulation of response to endoplasmic reticulum stress (27); regulation of ERAD pathway (17); positive regulation of response to endoplasmic reticulum stress (20)
